TGFBRAP1
Homo sapiens, Harmonizome dataset Pathway Commons Protein-Protein Interactions

transforming growth factor, beta receptor associated protein 1.  (NCBI Entrez Gene Database, 9392)

Link: http://www.ncbi.nlm.nih.gov/gene/9392
Set type: interacting protein
Association: protein-protein associations from low-throughput or high-throughput protein-protein interaction data
Measurement: association by data aggregation

Genes (506):
ABI1 ABR ACAP2 ACSF2 ACSL4 ACVR1B ACVR2B ACVRL1 ADRM1 AGK AGL ALOX5 ANAPC7 ANKFY1 ANXA6 ANXA9 AP1S1 AP2A1 AP2A2 AP2B1 AP2M1 AP3B1 AP3D1 AP3M1 AP3S1
APPL2 ARAF ARAP3 ARCN1 ARF6 ARFGEF1 ARFGEF2 ARFRP1 ARHGAP1 ARHGAP17 ARHGAP18 ARHGAP8 ARHGEF1 ARHGEF10L ARHGEF2 ARHGEF26 ARL15 ARL2 ARL5A ARL6IP1 ARL8B ATG3 ATP6V0C ATP6V1A ATP6V1B2
ATP6V1C2 ATP6V1D ATP6V1E1 ATP6V1H ATR BAIAP2 BCAP31 BECN1 BIN1 BLOC1S1 BLOC1S2 BLOC1S4 BMPR1A BNIP1 BRCC3 CAB39 CALM1 CALR CASK CDC23 CDC42 CDC42BPB CDC42BPG CDC42EP1 CDC42SE2
CDIPT CDK1 CDK11A CDK5 CHEK1 CHMP6 CHP1 CIB1 CISD2 CKAP5 CLASP2 CLCN7 CLN5 CLPB CLTA COG3 COG4 COG5 COPB1 COPB2 COPE COPZ1 CPLX1 CPNE7 CSNK1D
CSNK2A2 CTSA CUX1 DCTN2 DFFA DGKQ DIAPH1 DNM1L DOCK1 DOCK5 DOP1B DTNBP1 DUSP3 DYNC1I2 DYNC1LI1 DYNC1LI2 DYNLL1 DYNLRB1 ECSIT EDARADD EGFR EHD1 EHD4 EIF3B EIF3G
ELMO3 EPB41L2 EPB41L5 EPHB2 ERBB3 ERBIN ERGIC1 ERGIC2 ERLIN2 EXOC1 EXOC2 EXOC3 EXOC4 EXOC5 EXOC6 EXOC7 EXOC8 EXPH5 FERMT1 FGD3 FGD4 FIG4 FLII FNBP1L GADD45GIP1
GALC GAPVD1 GBA1 GBF1 GDI2 GM2A GNA11 GNAQ GOLGA7 GOLIM4 GOLPH3 GOLPH3L GOLT1B GOPC GOSR1 GOSR2 GPRC5A GRTP1 GSK3B GTPBP1 GYG1 GYS1 HAUS1 HAUS3 HAX1
HECTD1 HGS HIP1 HIP1R HLA-B HOOK1 HOOK2 HTT ILK IQGAP2 IRF9 IST1 ITPK1 JAK1 KHDRBS1 KIF11 KIF5B KLC1 KLC2 KLC4 KNTC1 LAMP1 LAMP2 LAMTOR3 LANCL1
LEMD3 LIN7C LRBA LSG1 LYN MAD2L1 MAP1S MAP2K2 MAP2K3 MAP2K4 MAPK1 MAPK13 MAPK14 MAPK3 MAPK8 MAPKAPK2 MCM2 MOB1B MON2 MOSPD2 MTOR MVB12A MVP MYO6 MYOF
NAAA NAGLU NAPA NAPG NCAPG NCSTN NEDD1 NEK6 NEK9 NEU1 NF1 NF2 NIBAN2 NKIRAS2 NRAS NSF NUDC NUP160 OSBP OSBPL11 OSBPL3 OSBPL8 OXSR1 PACSIN2 PASK
PCTP PCYOX1 PDCD4 PDS5A PDS5B PDZD8 PGAM5 PHLDA2 PHLDA3 PICK1 PIK3C3 PIK3R1 PIK3R4 PITPNA PITPNM1 PLA2G4A PLEK2 PLEKHA1 PLEKHF2 PLIN3 PMF1 PPM1B PPP1CA PPP2R1B PPP2R2A
PPP2R2D PPT1 PRKAA1 PRKAB1 PRKAG1 PRKAR2A PRKDC PSAP PSEN1 PTK2 PTK2B PTP4A1 PTPN1 PTPN6 PTPN9 PTPRA PURB RAB13 RAB18 RAB1A RAB1B RAB20 RAB21 RAB25 RAB2A
RAB35 RAB3GAP2 RAB43 RAB5A RAB5B RAB7A RAB8A RAB9A RABL2A RAC1 RALA RALB RANBP1 RANGAP1 RAP1A RAP1GDS1 RAP2B RB1 RBX1 REPS1 RGPD4 RHEB RHOA RHOF RHOG
RHOT1 RHOT2 RIC8A RIN1 RINT1 RMND1 ROCK1 RPF2 RPS27L RPS6KA1 RPS6KA3 RPS6KA4 RPS6KA5 RRAS RRAS2 RSU1 RUBCN RUBCNL RUFY1 SACM1L SCAMP1 SCAMP2 SCAMP3 SCAMP4 SCARB2
SCFD2 SCYL1 SDF4 SEC22B SEC31A SEC61A1 SEC61B SEC61G SEL1L SELENBP1 SEPTIN10 SEPTIN11 SEPTIN2 SEPTIN7 SEPTIN8 SEPTIN9 SFT2D2 SGK3 SH2D3A SH3BP1 SH3GL2 SH3GLB1 SH3GLB2 SHD SIGMAR1
SKP1 SLC30A9 SMAD2 SMAD4 SMC1A SMC3 SMC4 SNAP23 SNAP29 SNAPIN SNF8 SNTB2 SNX1 SNX12 SNX13 SNX14 SNX15 SNX17 SNX2 SNX27 SNX3 SNX4 SNX5 SNX6 SNX7
SNX8 SNX9 SPC25 SPTLC1 STAM STARD7 STAT1 STAT3 STAT5A STAT5B STAT6 STEAP3 STK38 STK39 STOML2 STX12 STX17 STX18 STX3 STX4 STX5 STX7 STXBP2 STXBP3 SYK
SYNJ2BP TAGLN2 TAOK1 TAOK3 TAP1 TAP2 TBC1D1 TBC1D10B TBC1D15 TBC1D17 TBC1D4 TBC1D9B TELO2 TGFB1 TGFB2 TGFBR1 TGFBR2 TJP2 TLN1 TM9SF1 TMED1 TNFAIP8 TNK1 TOP2B TRAPPC3
TRAPPC4 TRAPPC5 TRIM28 TSC1 TSG101 TTC19 TTI1 TUBAL3 TUBGCP2 TXLNA UBC UNC93B1 URGCP USE1 USO1 USP9X UVRAG VAC14 VAMP3 VAPA VAPB VASP VPS11 VPS16 VPS18
VPS25 VPS26A VPS28 VPS29 VPS33A VPS33B VPS35 VPS36 VPS37B VPS39 VPS45 VPS51 VPS52 VRK1 VTA1 WASH2P WASHC4 WASHC5 WDFY1 WDFY3 WDR6 WLS XPO4 XPO7 XPOT
YIF1A YKT6 ZFPL1 ZNF768 ZW10 ZWILCH
